GO0051016 barbed end actin filament capping
Mus musculus, miEAA, miRWalk GO mature

microRNAs (3):
mmu-miR-297a-5p, mmu-miR-324-3p, mmu-miR-758-3p
